S100A9 complex
Homo sapiens, Enrichr library Jensen COMPARTMENTS

Set type: proteins located in a subcellular compartment
Resource: http://compartments.jensenlab.org/

Genes (323):
FN1, SDS, IL17F, CXCR3, TIMP2, C1QC, DPPA2, RNASE7, ZFYVE19, TNNC2, KRT16, REG3G, RUVBL1, P2RY8, SPRR1A, DEFA5, ADM, LTF, SMOC2, TGM6, TUBA4A, CAPG, OSM, S100A8, SCGB2A2,
IL18R1, HSA-MIR-328-3P, KLK7, TUBA1B, ABCF2, DEFB1, CCL20, IVL, SAA1, RNF125, SPRR1B, HSA-MIR-196A-5P, DEFA1B, MMP8, S100A9, LCN2, CCR7, CXCL9, S100A6, TBC1D23, CD69, PTGS2, PLAGL1, ARPP19, CAMP,
C4BPA, PSMB3, IFNG, MMP1, DIDO1, ADSL, CCL5, IL1B, PER3, TENT4B, MNDA, C8A, AMY2A, CCL3, DSCC1, TLR4, S100A10, PZP, AREG, G0S2, TPD52, CYBB, CA3, TMPRSS3, LGALS3,
ANXA2, DMBT1, SLC39A1, ITGAM, AFMID, TNFRSF1B, ANGPTL6, PPP2R1A, MMP13, CST2, LGALS7, KRT6A, NEUROD2, PIP, KLK5, CD74, GNB1, ARG1, SCGB2A1, CAMKV, CNPY2, S100A14, ADIPOQ, PSMA4, CD33,
PTGER2, S100A2, MSLN, SPRR4, TNFAIP6, CXCL3, API5, SLC4A5, CXCL1, TFF1, RPL15, FGF23, CLIC6, PKIB, SOCS3, TNF, IL10RA, C1QB, ELANE, ZNF217, THBS1, MS4A8, ANXA1, PIGR, S100A7,
ENPP2, ANGPTL4, FLG, NNAT, APOE, S100P, TSPAN13, TSSK1B, HSD17B7, SOD2, BEX3, CNTNAP4, WFDC12, CSTA, IL16, MAP3K2, CXCL10, TGFB1, P3H1, RTCA, FABP7, DGKE, TGM1, S100A12, INSL4,
SCGB1A1, NFKB1, TPD52L1, GPM6A, TGM5, DEFB114, IL18, MMP9, MUC5AC, KRT4, CXCL12, GCA, PTGER4, SLC39A14, CRNN, FCGR3A, IL22RA2, IL22, AOAH, LYZ, APOBEC3B, DEFB4B, BSG, LACRT, CHI3L1,
RASSF2, S100B, HLA-DRB1, STAT3, S100A3, CD68, CCL4, S100A4, LGALS7B, ARHGAP4, TP53TG1, SELENBP1, EYA2, CAPS, MRPS7, MOBP, SCRN1, DEFB4A, HSPA1L, HTN1, KRT17, IL26, MMP3, CXCL8, IL6,
FCGR1A, GIMAP4, ADAMTS5, CD163, TXNDC9, RAB30, IL36G, PKM, CCL2, MPO, S100Z, HRAS, CACNB2, BPIFA1, ANXA3, FKBP5, ADGRL4, SCGB3A1, MUC1, SLC39A10, IL10, CCR2, GBP6, ANXA8L1, S100A5,
HMGB1, ARPC4, SERPINB3, COX7B, S100A11, ALDH3A1, AGER, CCL18, ORM1, CD8A, ANXA8, DEFB103B, KLF12, TEX12, LCP1, BCKDHA, CST1, SOSTDC1, DEFB103A, MMP2, RNF152, HP, VEGFA, COL3A1, LCN1,
ID3, FOXD1, CXCL5, OPRPN, CST4, S100A13, CXCR2, DEGS1, PRR4, WWOX, CNDP1, PCDH10, ARNT2, IL17C, TCHH, IL23A, KMO, CRP, CSF3, ENO1, TGM3, DEFA6, CHAC1, CD302, GNLY,
CXCL2, IL17A, CCL26, SPRR3, HRNR, CD4, DEFA3, IL1RN, CADM3, MPST, SLPI, DEFA1, SERPINB4, GOT2, IL17RC, MMP7, STATH, IL1A, GNG10, EMP1, LUM, CEBPB, YIPF4, LILRB1, IL22RA1,
IL17RA, MYD88, C8G, APOF, DGKG, TNIK, HPGD, TLR2, S100A1, LORICRIN, ZG16B, JAM2, RSAD2, NPTN, YWHAZ, TRIM29, CCL7, MAD1L1, LTB, CSF2, EGFR, SPRR2A, IL1R2
